negative regulation of cholangiocyte proliferation (GO:1904055)
Mus musculus, miEAA, GO Annotations indirect mature

microRNAs (4):
mmu-miR-24-3p, mmu-miR-297a-5p, mmu-miR-362-5p, mmu-miR-7b-5p
